ciliary membrane
Gallus gallus, Gene Ontology annotations

The portion of the plasma membrane surrounding a cilium.

Identifier: GO:0060170
Synonyms: cilial membrane; cilium membrane
Parent terms: is a cell projection membrane; is a bounding membrane of organelle; part of cilium
Child terms with annotated genes: ciliary pocket membrane (2); photoreceptor outer segment membrane (11); non-motile cilium membrane (7); cone photoreceptor disc membrane (2)
Aspect: cellular component
Evidence codes: IBA biological aspect of ancestor; IEA electronic annotation; ISS sequence or structural similarity

Genes annotated directly (7):
- ARL13A (ADP ribosylation factor like GTPase 13A): is active in, IBA
- EVC2 (EvC ciliary complex subunit 2): is active in, IBA | located in, IEA
- ARL13B (ADP ribosylation factor like GTPase 13B): is active in, IBA | located in, IEA
- SEPTIN2L (septin 2 like): located in, ISS; IEA
- TMEM17 (transmembrane protein 17): located in, IEA; ISS
- SCNN1A (sodium channel epithelial 1 alpha subunit): located in, IEA; ISS
- TMEM231 (transmembrane protein 231): is active in, IBA | located in, ISS; IEA

Genes annotated directly: located in, IEA (22):
A0A8V0Y409, A0A8V0Z118, A0A8V1ABB1, ADCY3, BBS2, BBS4, BBS5, BBS7, CLTB, DRD2, EFCAB7, EPS15, GPR161, IQCE, PKD2L1, PTCH1, SEPTIN2, SMO, SNAP29, SSTR3, TMEM67, TSPEAR

Further genes annotated to more specific terms (17):
ANK3, GUCA1C, PDE6C, CNGA4, CRY1, PROM1, RHO, MC4R, CNGA1, CRY2, CDHR1, A0A8V1AK15, EHD3, GNAT2, GUCA1A, PDE6H, GRK2
